Relations of Homo sapiens CNKSR1 in MSigDB transcription factor motif sets, through Pathway Commons

CNKSR1 has its expression controlled by ETS1; ETS2; GFI1; HMGA1; REL; SP1; TFAP2A; TFAP2C.